Organism: Drosophila melanogaster
Source: FlyEnrichr library GO Biological Process GeneRIF
Set type: genes linked to the term through PubMed papers that mention both

Genes (11):
Art1, caz, Gclc, Gnmt, Gr22e, Gr33a, Hsp27, nemy, Rdl, Sam-S, Shmt

Set: glycine catabolic process (GO:0006546)
